# resistance to chemicals: decreased (sodium arsenate)

Organism: Candida albicans SC5314
Source: Candida Genome Database phenotype annotations

Genes whose perturbation gives this phenotype (1):
- YPD1 (Ypd1p): null, homozygous diploid, classical genetics PMID:28135328

Parent terms: is a resistance to chemicals: decreased
